# ciliary transition zone

Organism: Bos taurus
Source: Gene Ontology annotations
Aspect: cellular component
Evidence codes: IBA biological aspect of ancestor; IEA electronic annotation; ISS sequence or structural similarity

A region of the cilium between the basal body and proximal segment that is characterized by Y-shaped assemblages that connect axonemal microtubules to the ciliary membrane. The ciliary transition zone appears to function as a gate that controls ciliary membrane composition and separates the cytosol from the ciliary plasm.

Genes annotated directly (12):
- CCSAP (centriole, cilia and spindle associated protein): is active in, IBA
- CFAP53 (cilia and flagella associated protein 53): located in, ISS
- CIBAR1 (CBY1 interacting BAR domain containing 1): is active in, IBA | located in, ISS
- CIBAR2 (CBY1 interacting BAR domain containing 2): is active in, IBA
- CPLANE1 (ciliogenesis and planar polarity effector complex subunit 1): is active in, IBA | located in, IEA
- DYNC2LI1 (dynein cytoplasmic 2 light intermediate chain 1): located in, ISS
- MACIR (macrophage immunometabolism regulator): located in, ISS; IEA
- TMEM17 (transmembrane protein 17): is active in, IBA | located in, ISS; IEA
- TMEM216 (transmembrane protein 216): located in, IEA | is active in, IBA
- TMEM231 (transmembrane protein 231): is active in, IBA | located in, ISS; IEA
- TMEM237 (transmembrane protein 237): is active in, IBA | located in, ISS
- TMEM80 (transmembrane protein 80): is active in, IBA

Genes annotated directly: located in, IEA (24):
B9D1, BBS2, BBS4, BBS9, CC2D2A, CEP131, CEP290, CETN3, CPLANE2, EHD1, GRIN2B, IFT122, IFT54, INTU, MKS1, NPHP4, PCM1, ROPN1L, RPGRIP1L, SPATA7, TCTN1, TMEM107, TTBK2, TULP3

Further genes annotated to more specific terms (27):
IFT140, CFAP410, IFT57, IFT20, RP1L1, TSGA10IP, TMEM67, RP1, TOPORS, CETN2, RPGR, IQCB1, MYO7A, FAM161A, USH1G, LOC518612, LCA5, KIFAP3, E1BDL0, GNAT1, ARL3, RPGRIP1, KCTD10, B9D2, IFT52,
USH2A, TBCC

Identifier: GO:0035869
Synonyms: cilial transition zone; cilium transition zone
Parent terms: is a cellular anatomical structure; part of cilium
Child terms with annotated genes: photoreceptor connecting cilium (28); MKS complex (12)
